# Myofibrillar myopathy

Organism: Homo sapiens
Source: Human Phenotype Ontology gene annotations

Myofibrillar structural changes characterized by abnormal intracellular accumulation of the intermediate filament desmin and other proteins.

Genes with this phenotype in their diseases (10):
- ACTA1 (actin alpha 1, skeletal muscle): Zebra body myopathy (ORPHA:97240, very frequent)
- AKT1 (AKT serine/threonine kinase 1): Proteus syndrome (ORPHA:744, occasional)
- BAG3 (BAG cochaperone 3): myofibrillar myopathy 6 (OMIM:612954)
- DNAJB6 (DnaJ heat shock protein family (Hsp40) member B6): DNAJB6-related limb-girdle muscular dystrophy D1 (ORPHA:34516, occasional)
- FHL1 (four and a half LIM domains 1): X-Linked Scapuloperoneal Muscular Dystrophy (OMIM:300695)
- FLNC (filamin C): myofibrillar myopathy 5 (OMIM:609524)
- KLHL40 (kelch like family member 40): nemaline myopathy 8 (OMIM:615348)
- LDB3 (LIM domain binding 3): myofibrillar myopathy 4 (OMIM:609452)
- MYOT (myotilin): myofibrillar myopathy 3 (OMIM:609200)
- TTN (titin): myopathy, myofibrillar, 9, with early respiratory failure (OMIM:603689)

Identifier: HP:0003715
Synonyms: Myofibrillar changes
Parent terms: is a Myopathy
